Organism: Homo sapiens
Source: Harmonizome dataset Sanger Dependency Map Cancer Cell Line Proteomics
Set type: cell line
Association: gene-cell line associations by differential expression of genes across cell lines
Measurement: protein expression by mass spectrometry

Higher abundance (99):
- ALDH2 (aldehyde dehydrogenase 2 family member)
- AHCY (adenosylhomocysteinase)
- HDDC3 (HD domain containing 3)
- PRDX5 (peroxiredoxin 5)
- SLC25A10 (solute carrier family 25 member 10)
- TBC1D15 (TBC1 domain family member 15)
- LGALS3 (galectin 3)
- NT5DC1 (5'-nucleotidase domain containing 1)
- MARS2 (methionyl-tRNA synthetase 2, mitochondrial)
- UBAP2 (ubiquitin associated protein 2)
- HDHD3 (haloacid dehalogenase like hydrolase domain containing 3)
- FABP1 (fatty acid binding protein 1)
- AMACR (alpha-methylacyl-CoA racemase)
- TJAP1 (tight junction associated protein 1)
- HSPH1 (heat shock protein family H (Hsp110) member 1)
- PPM1D (protein phosphatase, Mg2+/Mn2+ dependent 1D)
- HTATIP2 (HIV-1 Tat interactive protein 2)
- ZDHHC20 (zDHHC palmitoyltransferase 20)
- MPST (mercaptopyruvate sulfurtransferase)
- CC2D1A (coiled-coil and C2 domain containing 1A)
- GGH (gamma-glutamyl hydrolase)
- COQ5 (coenzyme Q5, methyltransferase)
- TSTD1 (thiosulfate sulfurtransferase like domain containing 1)
- LOC105376464
- HIBCH (3-hydroxyisobutyryl-CoA hydrolase)
- PRP4K (pre-mRNA processing factor kinase PRP4K)
- ARMC8 (armadillo repeat containing 8)
- GFM2 (GTP dependent ribosome recycling factor mitochondrial GFM2)
- USP15 (ubiquitin specific peptidase 15)
- SLC12A2 (solute carrier family 12 member 2)
- ALDH1B1 (aldehyde dehydrogenase 1 family member B1)
- SDSL (serine dehydratase like)
- ARFGAP2 (ARF GTPase activating protein 2)
- CAMKK2 (calcium/calmodulin dependent protein kinase kinase 2)
- MYH14 (myosin heavy chain 14)
- TSSC4 (tumor suppressing subtransferable candidate 4)
- PCK2 (phosphoenolpyruvate carboxykinase 2, mitochondrial)
- DENND4C (DENN domain containing 4C)
- LANCL2 (LanC like glutathione S-transferase 2)
- CHMP4B (charged multivesicular body protein 4B)
- ALDH1A1 (aldehyde dehydrogenase 1 family member A1)
- MTCH2 (mitochondrial carrier 2)
- DNPEP (aspartyl aminopeptidase)
- PCM1 (pericentriolar material 1)
- TMEM238 (transmembrane protein 238)
- STX18 (syntaxin 18)
- ARHGAP1 (Rho GTPase activating protein 1)
- MED24 (mediator complex subunit 24)
- PNKP (polynucleotide kinase 3'-phosphatase)
- SATB1 (SATB homeobox 1)
- ANLN (anillin, actin binding protein)
- HADH (hydroxyacyl-CoA dehydrogenase)
- PUS1 (pseudouridine synthase 1)
- RAC3 (Rac family small GTPase 3)
- PDS5B (PDS5 cohesin associated factor B)
- POLR1C (RNA polymerase I and III subunit C)
- NAPRT (nicotinate phosphoribosyltransferase)
- ACAA1 (acetyl-CoA acyltransferase 1)
- EEF1B2 (eukaryotic translation elongation factor 1 beta 2)
- POLR1D (RNA polymerase I and III subunit D)
- EML4 (EMAP like 4)
- PLCB3 (phospholipase C beta 3)
- UMPS (uridine monophosphate synthetase)
- POF1B (POF1B actin binding protein)
- SNX12 (sorting nexin 12)
- HNRNPF (heterogeneous nuclear ribonucleoprotein F)
- LGALS4 (galectin 4)
- MAPK3 (mitogen-activated protein kinase 3)
- CUL5 (cullin 5)
- PDXK (pyridoxal kinase)
- FERMT1 (FERM domain containing kindlin 1)
- PLCG1 (phospholipase C gamma 1)
- COL12A1 (collagen type XII alpha 1 chain)
- HPDL (4-hydroxyphenylpyruvate dioxygenase like)
- MED15 (mediator complex subunit 15)
- APEH (acylaminoacyl-peptide hydrolase)
- NUP85 (nucleoporin 85)
- VIL1 (villin 1)
- IDH1 (isocitrate dehydrogenase (NADP(+)) 1)
- PCBD2 (pterin-4 alpha-carbinolamine dehydratase 2)
- POU6F2 (POU class 6 homeobox 2)
- HSPE1 (heat shock protein family E (Hsp10) member 1)
- AP2A2 (adaptor related protein complex 2 subunit alpha 2)
- MIPEP (mitochondrial intermediate peptidase)
- MME (membrane metalloendopeptidase)
- CAPN5 (calpain 5)
- NOL4L (nucleolar protein 4 like)
- EGFR (epidermal growth factor receptor)
- ITPK1 (inositol-tetrakisphosphate 1-kinase)
- ACY1 (aminoacylase 1)
- LBR (lamin B receptor)
- HSPA12A (heat shock protein family A (Hsp70) member 12A)
- STK24 (serine/threonine kinase 24)
- ETHE1 (ETHE1 persulfide dioxygenase)
- TST (thiosulfate sulfurtransferase)
- ABHD11 (abhydrolase domain containing 11)
- RPS6KA3 (ribosomal protein S6 kinase A3)
- GMDS (GDP-mannose 4,6-dehydratase)
- MED20 (mediator complex subunit 20)

Lower abundance (98):
ABHD6, ACTR1B, AGPAT2, AP1M1, B3GAT3, BASP1, BLTP2, BTD, CALCOCO1, CAPN7, CBX5, CDCA8, CDK9, CDKAL1, CHAMP1, CHTF8, CORO2A, CRACR2B, CTDSP1, DCAF13, DHPS, DNHD1, DSN1, DST, EFNB2,
EIF2AK4, ENAH, EP400, ERCC6, ERGIC1, FMR1, FXR1, GDAP2, GDF15, GNB1, GOSR2, GTF2B, HNRNPH1, HP1BP3, HSPB1, IGF2BP1, KNTC1, KRR1, LGR4, LIN7A, LIPA, LMNB1, LOC105373020, MAD1L1, MAP1S,
MCRIP2, MED6, METTL16, MNAT1, NAP1L1, NBAS, NBN, NOL9, NSA2, NSMCE4A, OXSM, PADI2, PAF1, PAPOLA, PARN, PHGDH, PIK3R1, POLR2D, PPP1R9B, PPP2R2A, PPP2R5E, PPWD1, PRKAB1, PWP1, RMND1,
RNASEL, RNF214, RPS10P5, RRAS2, RUSC1, RYR1, SAR1B, SCAMP1, SFXN1, SLC25A12, SLC25A22, SNTB2, SPG21, SRFBP1, SRRM2, SUZ12, UBLCP1, UFSP2, VPS45, WRAP73, XXYLT1, ZC3H8, ZW10

Gene list: DiFi
cell line derived from -666 (Catalogue of Somatic Mutations In Cancer)
Link: https://cellmodelpassports.sanger.ac.uk/passports/SIDM00049
